Organism: Mus musculus
Source: miEAA, GO Annotations mature

microRNAs (2):
- mmu-miR-92a-3p
- mmu-miR-155-5p

microRNA set: positive regulation of necrotic cell death (GO:0010940)
